carotid artery endothelial cell
Homo sapiens, Harmonizome dataset TISSUES Text-mining Tissue Protein Expression Evidence Scores

Set type: tissue
Association: protein-tissue associations from automated text-mining of biomedical literature
Measurement: association by text-mining

Genes (25):
EDN1, ECE2, TRPV4, CYBA, NPPC, SNAI1, CAT, ADM, ECE1, XDH, KNG1, ACE2, ITGB1, PTGIR, ETS1, FOXO1, FN1, PLG, CA2, PTGS1, SMAD3, EIF2AK3, FLT1, DECR1, JUN
